TAF5L (TATA-box binding protein associated factor 5 like)
Homo sapiens, ChIP-Atlas target genes

Method: ChIP-seq peaks within 1 kb of the transcription start site, averaged over public experiments; at most 1,000 genes are listed

Genes ranked by mean peak score (665):
PXMP2, POLE, BMF, NT5C2, B4GALT7, MRPL44, ARID3A, COPS7B, CELF3, JARID2, E2F4, FZD1, NDUFS7, DUS1L, MRPL21, IGHMBP2, RPS7, AMN1, RAD54L2, C17orf75, TOP3B, SNAP47, JMJD4, UBE2I, MRPL40,
HIRA, STX16, TDP2, ACOT13, DCAF10, B4GALT5, CCDC106, NOXA1, TIGD5, EEF1D, EEF1A1, MRPL28, TOR1AIP1, RELA, TRIP4, WDR24, DPY19L4, SLC39A13, DMAP1, PEX3, ADAT2, PUSL1, ACAP3, GEMIN7, ZBTB45,
SMARCD3, GTF2H2, RNF121, LOC100133315, TMEM41A, GTF2H2C_2, VPS13B, SLC24A1, INTS14, MAN2C1, GTF2H2C, PIAS3, INTS12, GSTCD, IPO4, SLX9, ZER1, TVP23B, RHBDD3, EWSR1, MED23, SYNGR2, NUF2, NDUFS3, KBTBD4,
FAM227B, DTWD1, TSKU, FRA10AC1, GTF3C3, SNX15, MRPL16, KLHL20, COMMD2, UBE3B, USP30, PHKA2, ACSF3, SEC11A, TEFM, ITGB3BP, EFCAB7, SUPT7L, SLC4A1AP, SLC39A3, PIK3CD, STX18, ERCC6L2, PIH1D2, NKAPD1,
TIGD1, EIF4E2, ZNF408, ARHGAP1, VPS25, TMEM63C, TBC1D19, ZMPSTE24, GOLGA3, PPP3CB, TTC4, MITD1, LOC100289561, FBXO22, KMT2A, SLC35A3, REXO4, NRL, NME1-NME2, NME1, DCAF11, DCP1A, MRPS18C, HELQ, BMS1,
AP3S2, JRK, WDR11, TSEN15, TPRA1, SMG8, THAP10, LRRC49, POM121, PLEKHM3, AURKAIP1, EIF1AD, BANF1, DSTYK, MAF1, OGFOD2, UTP3, ALG10B, AP3S1, CCAR2, TATDN3, NSL1, CCDC97, AAR2, EDC4,
TSLIG3B, RBBP5, MTBP, MRPL13, ZNF165, SSBP1, SF3A3, PSMF1, NDUFC2-KCTD14, NDUFC2, CDK5RAP1, NELFB, DRG2, RUVBL1, ATPAF1, MKRN2, ZNF770, PHB2, TMEM242, ERI1, NDUFB3, HYCC2, SEC13, VPS9D1, KCTD5,
METTL9, UBA5, ACAD11, ZNF570, ZNF569, PSMG3, EEFSEC, NMNAT1, LZIC, STOML2, C18orf21, IFT56, GALK2, COPS2, RPL37, PRRG2, NOSIP, MPHOSPH10, MCEE, SELENOH, MTIF2, ZSCAN22, TACO1, CGGBP1, C3orf38,
MRPL1, MRPS34, EME2, HUS1, CFAP298-TCP10L, CFAP298, PUS10, PEX13, MRPL3, SAR1B, NR1H2, COX16, SLC44A1, ZDHHC6, VTI1A, SUGCT, MPLKIP, TUBGCP3, ARID2, MTFP1, GTF3C5, OTUD7B, PCID2, CUL4A, AGK,
SMG7, RTTN, MBTPS2, NUP107, ADPRHL1, CLK3, RRP15, TUT1, CCNC, SDHAF3, TRDMT1, TSPAN10, NPLOC4, BBS1, NOP16, HIGD2A, UBR1, ZNF391, CCDC57, VPS45, EIF3F, THEM4, MGAT5, NR1H3, ACP2,
MRPL58, PIGQ, RFXANK, BORCS8, EXD2, RAP2C, MTRNR2L8, AQR, NUDCD3, ISY1-RAB43, ISY1, HEMK1, CSTPP1, STARD3, FEM1B, TMEM9, DDX1, SNRPD3, GUCD1, SEC22B, ZNF579, MRPS31, RBAK-RBAKDN, RBAK, CPSF1,
MNAT1, ZFP1, ZNF561, WDR36, MCAT, DNAJC25-GNG10, DNAJC25, TIMM9, KIAA0586, GRPEL2, ANKRD40, POLR3B, C10orf88, KRR1, INTS5, ARLN, PIGL, TRUB2, COQ4, USPL1, MRPL39, HMGB1, TRMU, ALG10, MEIG1,
PPIL3, NIF3L1, DPP9, YBEY, MCM3AP, KIF22, ZNF205, ZNF461, SF3B6, FAM228B, RAB18, CYREN, ANTKMT, WDR83OS, WDR83, SLC25A53, MLEC, IPPK, SNRPB, SOX2, ACBD6, TMEM222, RPL29, COA6, BZW1,
ALKBH3, TLX3, NDUFAF1, MRPL48, TMA16, RTEL1, NOL12, MTMR9, CHCHD2, C21orf91, TNPO3, NSA2, GFM2, SENP1, PFKM, RBM28, NXN, NSFL1C, NUDT5, CDC123, SCAND1, EXOSC4, TMEM68, TGS1, DTD1,
LMAN2, HDAC8, EIF2D, TBC1D13, PPIP5K2, GIN1, NOL8, CENPP, CSTF2T, DNAJC24, DCDC1, USP42, PDCD6, ANAPC5, ZNF791, ZNF490, ZC3HC1, OPA1, HNRNPA1L2, TMEM69, RNF6, EMC4, GTF2H4, ZSCAN9, LTN1,
SIRAL2, CCDC22, CYSTM1, PYURF, PIGY, HERC3, YIPF2, TIMM29, BANP, MTRNR2L2, BCAT2, ZNF564, STMP1, PCYT1A, ZNF302, PDCD2, TMEM128, LINGO2, PRSS27, VPS52, RPS18, BRF2, ARL6IP4, MED18, SLC33A1,
SPAG8, MTR, AGO3, LAS1L, UQCC6, PPP1R11, LSG1, NDUFA12, IFTAP, ZNF846, NIPBL, TMEM101, MEX3A, LMNA, ZNF790, PEMT, WDR25, WARS1, NKAP, GABPA, ATP5PF, VPS16, PCED1A, NAA20, GOSR2,
DNAJB12, MTOR, FBXW8, ZNF410, SMAD1, SEC16B, MTHFD2L, ZNF668, ZNF646, SNX12, ZNF596, COQ3, MAP2K5, INO80B, NUP54, POM121C, EBNA1BP2, CFAP57, TXN2, DHX33, ZNF195, BLOC1S6, TXNDC9, EIF5B, UBIAD1,
VWA8, NCSTN, COPA, SREK1IP1, CWC27, ZNF580, SRP19, SH2B1, PPIL1, RXYLT1, GSE1, YJU2, ZNF549, RSPH3, NCAPD2, MRPL51, NXT2, SRSF2, MFSD11, CYTH2, PSMC2, MTG1, TM9SF3, SMIM19, SLC20A2,
CLOCK, TRIM35, PTK2B, GFM1, POC1B-GALNT4, MTMR4, COPS4, RAC1, CDC16, TSSC4, NFKBIL1, ATP6V1G2, TUFM, CDC50A, SRBD1, PRORP, PPP2R3C, MAGEF1, FBXW2, RPS20, METTL6, EAF1, IARS2, RSL24D1, MRPS22,
ZNF582, RARS1, MESD, ABRAXAS1, MST1, ATG5, UQCC1, TUT7, LSM5, ZBTB11, C8orf33, NVL, AFG2B, PDE4C, GATM, BBS10, YIPF3, POLR1C, KNSTRN, DDT, GTPBP3, SP3, DNAJC28, PSMD11, ZNF581,
TMEM129, TACC3, SLF1, KIAA0825, ZNF558, VCPIP1, CCDC38, C8orf44-SGK3, AMDHD1, PRKAB1, PREX1, DPAGT1, ELMOD2, DDTL, SPATA6L, SMIM26, PLPP6, GATAD1, TRIB3, TYW1, SBDS, METTL25B, ISG20L2, TTC14, ZNF670,
POU5F1, TECPR1, MRPL54, APBA3, TTLL12, MCOLN3, PRR3, GNL1, MYBL1, KLF8, HSPE1-MOB4, HSPE1, HSPD1, ZFP62, DPH7, NOP2, PUM3, DNAJC2, AP1G1, TIGD6, HMGXB3, BLTP2, EEF1AKMT4-ECE2, EEF1AKMT4, ALG3,
RPL17-C18orf32, RPL17, TAF12, SPDL1, NUDT12, VIPAS39, AHSA1, UNC50, RHOQ, COA5, ATP6V1E2, ZNF384, MPDU1, LOC100996842, LRRFIP2, ARID3B, STK3, DPP8, ZCCHC7, CAAP1, NUP153, DZIP3, CIP2A, ZNF768, LPAR3,
EBF1, AP2B1, ZNF623, DPM3, PPID, ZKSCAN4, RFX7, LIG4, ABHD13, VMA12, POLDIP2, TTC23L, RBM3, UNC45A, TUSC3, LRRC8A, KYAT1, MINPP1, MTRF1, FRYL, CCNT1, TMX3, INVS, ERP44, CCDC102B,
TRPT1, SNRNP200, NUDT22, ZSCAN29, TUBGCP4, CARD8, C16orf46, TRIP12, FBXO36, MARK3, TMEM184C, CAPRIN2, ZNF562, VPS26C, TSPAN31, MYL12B, FUBP3, MYBBP1A, EXOC5, DTX2, AP5M1, C6orf89, CHAF1B, FANCM, WDPCP,
MDH1, TEDC1, RPS6KC1, POLR1B, DDX19A, HEY1, TTC21B, PSMD14, GGPS1, ARID4B, RIPK1, TRAPPC4, RPS25, ASAH2B, ZNF557
